# PMC7284105 F2

Organism: Homo sapiens
Source: Enrichr library PFOCR Pathways 2023
Set type: genes read from a pathway figure of a published paper
Resource: https://pfocr.wikipathways.org/

Genes (9):
EGFR, ERBB3, FGFR1, FGFR2, FGFR4, HBEGF, NRG1, NUAK2, PDGFB

Study: PMC7284105
